Set: GOBP_CONNECTIVE_TISSUE_DEVELOPMENT
Species: Homo sapiens
Database: MSigDB 2026.2.Hs, GO biological process
Description: connective tissue development
Exact source: GO:0061448

Members (194):
SULF1, KLF7, HMGA2, CUL4A, WDTC1, RBX1, GHRL, PGRMC2, PARP1, INHBE, LEP, MUSTN1, ADAMTS7, PLAAT3, LRP5, WNT7B, BMPR1B, FTO, TSKU, WNT10B, GDF7, PRKAA1, SCIN, COL11A2, CUL4B,
NCOA1, CCN3, RASAL2, EPYC, SNORC, SIX2, OXCT1, BMP6, PRKG2, STC1, ITGB8, GPLD1, WNT5B, NR5A2, PDGFD, SPI1, GATA3, IHH, RUNX2, TGFBI, GREM1, HOXD3, TIMP1, NPR2, HRAS,
ATF2, ACTA2, CD34, PDGFRB, FGF4, TRPV4, RORC, WNT7A, SLC39A13, SORL1, TRPS1, XBP1, HYAL3, NFATC2, NFIB, PTGER1, DYRK1B, FGFR3, TRPM4, CD44, AMELX, CCN4, SMAD7, PPARG, PDGFB,
MBOAT2, CCDC18, OGN, ZNF516, NKX3-2, OPTC, SPTLC2, GHR, BMP2, CHI3L1, POR, SOX6, ACVRL1, GUCA2B, BMP1, EVC, MGP, GPR82, WNT11, SNAI2, MEF2C, PPARGC1A, MIR138-1, PKD1, GDF6,
DAG1, IL17F, EFEMP1, RARG, RFLNB, LOXL2, WT1, SMAD3, MIR125A, SNX19, CTDSPL2, OSR1, HMGCS2, SOX9, LPL, NCOA2, ZBTB16, ABHD15, BMP7, TGFB1, NR1H4, CHADL, TRIP11, VPS13B, ZNF219,
HYAL2, PKDCC, BMP10, COL2A1, HYAL1, CER1, WNT2B, BMPR2, HOXA11, SOX8, IL6R, ADGRG6, COMP, RUNX3, SH3PXD2B, NFIA, WNT9A, PTHLH, ADAMTS12, ITGB3, FOXD1, AGRN, TAPT1, SERPINB7, SACK1A,
COL3A1, CFLAR, TGFBR1, SOX5, RFLNA, HES5, CRIP1, DDB1, OSR2, GDF2, ACVR2B, FGF2, EIF2AK3, NSRP1, MIR21, RUNX1, CREB3L2, LUM, PTPN11, OTOR, PTH, GDF5, SCX, MDK, RB1,
POU4F2, DGAT2, SLC39A14, SULF2, TGFBR2, CASR, NOTCH1, ACAT1, BMPR1A, KAT2A, SIRT1, DDRGK1, EGR1, BMP4, NPPC, ATP7A, SLC26A2, PAXIP1, ARID5B
